# LINC00606

Organism: Homo sapiens
Source: Enrichr library lncHUB lncRNA Co-Expression
Set type: genes whose expression correlates most with the named gene across public RNA-seq samples
Resource: https://amp.pharm.mssm.edu/lnchub/

Genes (100):
- APBA2 (amyloid beta precursor protein binding family A member 2)
- APC (APC regulator of Wnt signaling pathway)
- APC2 (APC regulator of Wnt signaling pathway 2)
- ASTN1 (astrotactin 1)
- ATP1A2 (ATPase Na+/K+ transporting subunit alpha 2)
- ATP1B2 (ATPase Na+/K+ transporting subunit beta 2)
- BAALC (BAALC binder of MAP3K1 and KLF4)
- BCAN (brevican)
- CACNG7 (calcium voltage-gated channel auxiliary subunit gamma 7)
- CADM4 (cell adhesion molecule 4)
- CERS1 (ceramide synthase 1)
- CLIP2 (CAP-Gly domain containing linker protein 2)
- CSPG5 (chondroitin sulfate proteoglycan 5)
- CTNND2 (catenin delta 2)
- DBX2 (developing brain homeobox 2)
- DCLK2 (doublecortin like kinase 2)
- DENND2A (DENN domain containing 2A)
- DIPK1C (divergent protein kinase domain 1C)
- DNAJC18 (DnaJ heat shock protein family (Hsp40) member C18)
- DNER (delta/notch like EGF repeat containing)
- DTNA (dystrobrevin alpha)
- ELAVL3 (ELAV like RNA binding protein 3)
- FAM168A (family with sequence similarity 168 member A)
- FEZ1 (fasciculation and elongation protein zeta 1)
- FGF1 (fibroblast growth factor 1)
- FGFBP3 (fibroblast growth factor binding protein 3)
- FMN2 (formin 2)
- FOXG1 (forkhead box G1)
- GDF1 (growth differentiation factor 1)
- GFAP (glial fibrillary acidic protein)
- GPM6A (glycoprotein M6A)
- GPM6B (glycoprotein M6B)
- GPR37L1 (G protein-coupled receptor 37 like 1)
- HEPACAM (hepatic and glial cell adhesion molecule)
- HEPN1 (hepatocellular carcinoma, down-regulated 1)
- JAM2 (junctional adhesion molecule 2)
- KCNIP1 (potassium voltage-gated channel interacting protein 1)
- KCNJ10 (potassium inwardly rectifying channel subfamily J member 10)
- LRRTM3 (leucine rich repeat transmembrane neuronal 3)
- MIR9-1HG (MIR9-1 host gene)
- MLC1 (modulator of VRAC current 1)
- MMD2 (monocyte to macrophage differentiation associated 2)
- MTSS2 (MTSS I-BAR domain containing 2)
- NACC2 (NACC family member 2)
- NCAN (neurocan)
- NIM1K (NIM1 serine/threonine protein kinase)
- NLGN3 (neuroligin 3)
- NTRK3 (neurotrophic receptor tyrosine kinase 3)
- OLFM2 (olfactomedin 2)
- PCDHGA1 (protocadherin gamma subfamily A, 1)
- PCDHGA10 (protocadherin gamma subfamily A, 10)
- PCDHGA11 (protocadherin gamma subfamily A, 11)
- PCDHGA12 (protocadherin gamma subfamily A, 12)
- PCDHGA2 (protocadherin gamma subfamily A, 2)
- PCDHGA3 (protocadherin gamma subfamily A, 3)
- PCDHGA4 (protocadherin gamma subfamily A, 4)
- PCDHGA5 (protocadherin gamma subfamily A, 5)
- PCDHGA6 (protocadherin gamma subfamily A, 6)
- PCDHGA7 (protocadherin gamma subfamily A, 7)
- PCDHGA8 (protocadherin gamma subfamily A, 8)
- PCDHGA9 (protocadherin gamma subfamily A, 9)
- PCDHGB1 (protocadherin gamma subfamily B, 1)
- PCDHGB2 (protocadherin gamma subfamily B, 2)
- PCDHGB3 (protocadherin gamma subfamily B, 3)
- PCDHGB4 (protocadherin gamma subfamily B, 4)
- PCDHGB5 (protocadherin gamma subfamily B, 5)
- PCDHGB6 (protocadherin gamma subfamily B, 6)
- PCDHGB7 (protocadherin gamma subfamily B, 7)
- PCDHGC3 (protocadherin gamma subfamily C, 3)
- PCDHGC4 (protocadherin gamma subfamily C, 4)
- PCDHGC5 (protocadherin gamma subfamily C, 5)
- PCYT1B (phosphate cytidylyltransferase 1B, choline)
- POU3F2 (POU class 3 homeobox 2)
- PPP2R2B (protein phosphatase 2 regulatory subunit Bbeta)
- PSD2 (pleckstrin and Sec7 domain containing 2)
- PTPRZ1 (protein tyrosine phosphatase receptor type Z1)
- QKI (QKI, KH domain containing RNA binding)
- RAB41 (RAB41, member RAS oncogene family)
- RASSF2 (Ras association domain family member 2)
- RFTN2 (raftlin family member 2)
- RFX4 (regulatory factor X4)
- RGMA (repulsive guidance molecule BMP co-receptor a)
- SCD5 (stearoyl-CoA desaturase 5)
- SCHIP1 (schwannomin interacting protein 1)
- SFXN5 (sideroflexin 5)
- SLC1A2 (solute carrier family 1 member 2)
- SLC1A3 (solute carrier family 1 member 3)
- SLC35F1 (solute carrier family 35 member F1)
- SLC6A1 (solute carrier family 6 member 1)
- SLC6A11 (solute carrier family 6 member 11)
- SLCO1C1 (solute carrier organic anion transporter family member 1C1)
- SNN (stannin)
- SYT11 (synaptotagmin 11)
- TRIM9 (tripartite motif containing 9)
- TSC22D4 (TSC22 domain family member 4)
- TTYH1 (tweety family member 1)
- TUBB2A (tubulin beta 2A class IIa)
- TUBB2B (tubulin beta 2B class IIb)
- VXN (vexin)
- WSCD1 (WSC domain sialate O sulfotransferase 1)
